Organism: Mus musculus
Source: Alliance of Genome Resources disease annotations
Evidence codes: IEA electronic annotation

Associated genes (1):
- Scyl1 (SCY1-like 1 (S. cerevisiae)): implicated via orthology, IEA based on SCYL1 (Hsa), yata (Dme)

Disease: autosomal recessive spinocerebellar ataxia 21
An autosomal recessive cerebellar ataxia that has material basis in homozygous or compound heterozygous mutation in the SCYL1 gene on chromosome 11q13.
Identifier: DOID:0111155
Synonyms: acute infantile liver failure-cerebellar ataxia-peripheral sensory motor neuropathy syndrome; autosomal recessive spinocerebellar ataxia 21 with hepatopathy; CALFAN SYNDROME; SCAR21; SCYL1-RELATED CONDITION
Parent terms: is a autosomal recessive cerebellar ataxia
